slc22a4
Homo sapiens, Harmonizome dataset GeneRIF Biological Term Annotations

solute carrier family 22 (organic cation/zwitterion transporter), member 4. Polyspecific organic cation transporters in the liver, kidney, intestine, and other organs are critical for elimination of many endogenous small organic cations as well as a wide array of drugs and environmental toxins. The encoded protein is an organic cation transporter and plasma integral membrane protein containing eleven putative transmembrane domains as well as a nucleotide-binding site motif. Transport by this protein is at least partially ATP-dependent. [provided by RefSeq, Jul 2008] (NCBI Entrez Gene Database, 6583)

Set type: biological term
Association: gene-biological term associations from literature-supported statements describing functions of genes
Measurement: association by literature curation

Genes (7):
CIITA, FCRL3, KIF3A, NOD2, RUNX1, SLC22A4, SLC22A5
